Organism: Homo sapiens
Source: DisGeNET, all sources
Class: Neoplastic Process

Score 0.1 to 0.3 (1):
KRT14

Score below 0.1, mostly text-mined (7):
PARP1 BRCA2 CHGA PAK1 PTEN SOX2 LGR5

Disease: Small cell carcinoma of esophagus
UMLS: C1112474
